sphingolipid translocation
Macaca mulatta, Gene Ontology annotations

The movement of a sphingolipid molecule from one leaflet of a membrane bilayer to the opposite leaflet.

Identifier: GO:0099039
Parent terms: is a lipid translocation; is a nitrogen compound transport
Child terms with annotated genes: ceramide translocation (1)
Aspect: biological process
Evidence codes: IEA electronic annotation

Genes annotated directly (1):
- ABCC1 (ATP binding cassette subfamily C member 1): involved in, IEA

Further genes annotated to more specific terms (1):
ABCA2
